Nicotinamide Nucleotide Metabolic Process (GO:0046496)
Homo sapiens, Enrichr library GO Biological Process 2026

Set type: genes annotated to a Gene Ontology biological process
Resource: http://www.geneontology.org/

Genes (46):
- ALDOA (aldolase, fructose-bisphosphate A)
- ALDOB (aldolase, fructose-bisphosphate B)
- ALDOC (aldolase, fructose-bisphosphate C)
- ENO1 (enolase 1)
- ENO2 (enolase 2)
- ENO3 (enolase 3)
- ENO4 (enolase 4)
- FMO2 (flavin containing dimethylaniline monoxygenase 2)
- G6PD (glucose-6-phosphate dehydrogenase)
- GAPDH (glyceraldehyde-3-phosphate dehydrogenase)
- GAPDHS (glyceraldehyde-3-phosphate dehydrogenase, spermatogenic)
- GCK (glucokinase)
- GPD1L (glycerol-3-phosphate dehydrogenase 1 like)
- GPI (glucose-6-phosphate isomerase)
- HK1 (hexokinase 1)
- HK2 (hexokinase 2)
- HK3 (hexokinase 3)
- HKDC1 (hexokinase domain containing 1)
- IDH1 (isocitrate dehydrogenase (NADP(+)) 1)
- IDH2 (isocitrate dehydrogenase (NADP(+)) 2)
- KMO (kynurenine 3-monooxygenase)
- LDHA (lactate dehydrogenase A)
- MDH1 (malate dehydrogenase 1)
- MDH1B (malate dehydrogenase 1B)
- ME1 (malic enzyme 1)
- NADK2 (NAD kinase 2, mitochondrial)
- NAXE (NAD(P)HX epimerase)
- NOCT (nocturnin)
- NOX1 (NADPH oxidase 1)
- PC (pyruvate carboxylase)
- PFKFB1 (6-phosphofructo-2-kinase/fructose-2,6-biphosphatase 1)
- PFKFB2 (6-phosphofructo-2-kinase/fructose-2,6-biphosphatase 2)
- PFKFB3 (6-phosphofructo-2-kinase/fructose-2,6-biphosphatase 3)
- PFKFB4 (6-phosphofructo-2-kinase/fructose-2,6-biphosphatase 4)
- PFKL (phosphofructokinase, liver type)
- PFKM (phosphofructokinase, muscle)
- PGAM2 (phosphoglycerate mutase 2)
- PGAM4 (phosphoglycerate mutase family member 4)
- PGK1 (phosphoglycerate kinase 1)
- PGK2 (phosphoglycerate kinase 2)
- PGM1 (phosphoglucomutase 1)
- PKLR (pyruvate kinase L/R)
- PKM (pyruvate kinase M1/2)
- TPI1 (triosephosphate isomerase 1)
- UCP2 (uncoupling protein 2)
- VCP (valosin containing protein)
